FOXO4 (forkhead box O4)
Homo sapiens, ChIP-Atlas target genes

Method: ChIP-seq peaks within 5 kb of the transcription start site, averaged over public experiments; at most 1,000 genes are listed

Genes ranked by mean peak score (142):
MTRNR2L1, FRG2C, ZNF595, DUX4, DNAJB4, OPLAH, WDR74, FRG2, COL23A1, FZD5, MAMDC2, MTRNR2L2, MSH3, DHFR, CDK19, AMD1, ZNF367, NDUFAB1, UAP1L1, SAPCD2, ERAP1, SIRT4, DDAH2, SPATA9, RHOBTB3,
GTPBP6, CFLAR, AXDND1, RGPD2, RGPD1, MTRNR2L8, EGR1, C3orf86P, OPRL1, LKAAEAR1, TMEM164, ADARB1, ISG15, AGRN, ZNF331, CXCL2, POLDIP3, H2BC5, H1-4, BLOC1S6, TXNIP, DHX40, H1-2, CALCOCO2, PTPN6,
C12orf57, MTRNR2L9, TMEM107, H3-3B, SEC24C, UBE3C, RCC1, EMILIN2, MTRNR2L10, HNRNPH1, ATP5F1E, ACP6, PTN, UBC, LZTR1, LOC102724652, CRYAA, RTL10, GNB1L, ZNF280D, SPATC1L, MTRNR2L6, DDIT4, FTH1, MRPL40,
HIRA, GAGE2C, GAGE2B, GAGE2A, SYCE2, LZTS1, PPIL2, MAPK1, BORCS7, TIMM13, SCRIB, PPP3CB, RIMBP3C, RIMBP3B, C10orf95, RPS11, MYLIP, SCAMP3, CCDC116, MSH4, DOLPP1, NUP214, SUMO3, HTR5A, ACTB,
RHEB, PRAME, UFD1, CDC45, PRKRIP1, NXF1, TSPOAP1, HM13, H4C11, VPS29, RAD9B, RPL10, P2RX6, CARD8, UCKL1, UBE2L3, SMCO1, SYNGR4, GPANK1, C6orf47, APOM, ZC3H10, RPL41, NFYC, H2BC11,
H2AC11, NBPF1, CRKL, WASHC2C, RPS18, B3GALT4, ARIH1, ZNF74, H4C3, H1-6, PEX3, ADAT2, TRMO, NRAS, MC5R, CYP51A1, STK11
